Organism: Homo sapiens
Source: Human Reference Atlas ASCT+B tables
Organ: allen brain
References: Siletti, Kimberly et al. 2022. "Transcriptomic diversity of cell types across the adult human brain." bioRxiv. https://doi.org/10.1101/2022.10.12.511898; https://doi.org/10.1101/2022.10.12.511898

Gene markers (3):
DCN, RP11-799O21.2, TAC1

Cell type: MGE_248, allen brain
Located in: cerebral cortex
